Organism: Homo sapiens
Source: Enrichr library Rummagene signatures
Set type: gene sets mined from supplementary tables of open-access papers
Resource: https://rummagene.com/

Labelled down (137):
ABCC4 AFF2 AGGF1 AGTPBP1 AKAP7 ANKIB1 ANKRD12 ASAP1 ASH1L ASXL2 ATAD2 ATAD5 ATF7IP ATRX BACH1 BBOF1 BMP2K BRWD1 CANX CARNMT1 CCAR1 CCDC66 CCDC88A CDYL CENPH
CENPK CHD2 CNTLN CRCP CSNK1G3 CSPP1 CTDSPL2 DEK DENND4A DLGAP5 DNAI4 DNAJC2 DNMT1 EEA1 EIF3J EPB41 ESYT2 FBXO9 FBXW7 FCHO2 FGD4 FLACC1 FNIP1 GAPVD1 GOLM2
GON4L GOSR1 GPBP1 HAUS6 HNRNPM HP1BP3 IQGAP2 KANSL1 KIF14 KIF20B KIF5B KLHL8 KMT2C KMT2E LARP1B MAN1A2 MARK3 MED13 MKLN1 MORC3 N4BP2L2 NAP1L4 NCOA2 NCOA4 NEIL3
NEK1 NEMF NPAT NUSAP1 OPA1 ORC5 PAIP2 PBX3 PHLPP2 PICALM PKN2 PNN POLK PPIL4 PRRC2C PTPN4 PTPRA RAD18 RANBP9 RBL1 RBM33 RBM39 RNASEH2B RNF168 RNF169
RPRD1A RSRC2 SANBR SBDS SCLT1 SEC62 SETD3 SGMS1 SKA3 SLK SLTM SMC4 SOX6 SPIDR STRN3 SUCO SWT1 TBC1D14 TCEA1 TCEANC TOP1 TRPM7 TXNDC16 UBAP2 UBXN4
UIMC1 USP15 USP25 USP3 USP33 WAC XRN1 YY1AP1 ZBTB44 ZC3H6 ZCCHC7 ZNF638

Gene set: PMC6359771-13020 2019 225 MOESM3 ESM.xlsx-down-Unnamed 2
Study: PMC6359771
